Gene list: TG(22:0/18:4(6Z,9Z,12Z,15Z)/18:2(9Z,12Z))
Species: Homo sapiens
Database: Harmonizome dataset HMDB Metabolites of Enzymes
Link: http://www.hmdb.ca/metabolites/HMDB46866
Set type: metabolite
Association: protein-metabolite associations by manual literature curation
Measurement: association by literature curation

Genes (34):
- APOA1 (apolipoprotein A1)
- APOA4 (apolipoprotein A4)
- APOA5 (apolipoprotein A5)
- APOB (apolipoprotein B)
- APOC3 (apolipoprotein C3)
- APOE (apolipoprotein E)
- CD36 (CD36 molecule (CD36 blood group))
- CEL (carboxyl ester lipase)
- CES1 (carboxylesterase 1)
- CETP (cholesteryl ester transfer protein)
- CPT1A (carnitine palmitoyltransferase 1A)
- CPT1B (carnitine palmitoyltransferase 1B)
- CPT2 (carnitine palmitoyltransferase 2)
- DGAT1 (diacylglycerol O-acyltransferase 1)
- DGAT2 (diacylglycerol O-acyltransferase 2)
- LIPA (lipase A, lysosomal acid type)
- LIPC (lipase C, hepatic type)
- LIPE (lipase E, hormone sensitive type)
- LIPF (lipase F, gastric type)
- LIPG (lipase G, endothelial type)
- LPL (lipoprotein lipase)
- MGLL (monoglyceride lipase)
- MOGAT1 (monoacylglycerol O-acyltransferase 1)
- MOGAT2 (monoacylglycerol O-acyltransferase 2)
- MOGAT3 (monoacylglycerol O-acyltransferase 3)
- MTTP (microsomal triglyceride transfer protein)
- P4HB (prolyl 4-hydroxylase subunit beta)
- PLB1 (phospholipase B1)
- PNLIP (pancreatic lipase)
- PNLIPRP1 (pancreatic lipase related protein 1)
- PNLIPRP2 (pancreatic lipase related protein 2 (gene/pseudogene))
- PNPLA3 (patatin like domain 3, 1-acylglycerol-3-phosphate O-acyltransferase)
- PNPLA4 (patatin like domain 4, phospholipase and triacylglycerol lipase)
- SLC27A1 (solute carrier family 27 member 1)
